Organism: Homo sapiens
Source: Enrichr library DisGeNET
Set type: genes associated with a disease
Resource: https://www.disgenet.org

Genes (12):
CTSC DMP1 FGF23 FGF7 FRZB MEPE NCKAP1L PHEX PTH RAPGEF5 SFRP1 SFRP4

Gene set: Oncogenic osteomalacia
